Organism: Drosophila melanogaster
Source: Gene Ontology annotations
Aspect: molecular function
Evidence codes: EXP inferred from experiment; IBA biological aspect of ancestor; IDA direct assay; IEA electronic annotation; IGI genetic interaction; IMP mutant phenotype; IPI physical interaction; ISM sequence model; ISS sequence or structural similarity; NAS non-traceable author statement; TAS traceable author statement

Genes annotated directly (56):
- cyst (cysts): enables, IDA (has input Rho1; part of mitotic cytokinesis, division site positioning) PMID:36917931; IEA; ISS; IBA
- Ced-12 (Ced-12): enables, IGI with Rac1, Rac2, mbc PMID:18163987
- pcs (parcas): enables, IDA (has input Rab11) PMID:29273580; IBA
- spri (sprint): enables, IEA; IBA; ISS PMID:16054027; ISM PMID:16330212
- garz (gartenzwerg): enables, IGI with Arf1, ArfGAP1 PMID:22349697; IGI with Arf1 PMID:24707047; IEA; IBA
- C3G: enables, IDA PMID:20209136; IMP PMID:9878058; IEA; IBA
- RhoGAP1A (Rho GTPase activating protein at 1A): enables, IEA; ISS
- Vav: enables, IDA (has input Rac1) PMID:14555990; IDA PMID:15950967; IGI with Rac1 (has input Rac1) PMID:23525006; IEA; 1 more
- strat (stratum): enables, IGI with Rab8 (has input Rab8) PMID:28228250; IEA; IBA
- Bulli (bulli): contributes to, IDA PMID:32499409
- Sos (Son of sevenless): enables, EXP PMID:17114045; IGI with Rac1 PMID:17114045; IDA PMID:7608150; IGI with SGD:S000004301 (part of sevenless signaling pathway) PMID:7725106; 3 more
- Lamtor2 (Late endosomal/lysosomal adaptor, MAPK and MTOR activator 2): contributes to, ISS | enables, IEA
- Epac (Exchange protein directly activated by cAMP): enables, IEA; IBA
- Mon1 (Monensin sensitivity 1): contributes to, IDA (occurs in Mon1-Ccz1 complex; has input Rab7) PMID:37463208; ISS; IBA
- CG9175 (uncharacterized protein): enables, IEA
- Sec71 (Secretory 71): enables, IDA (has input Arf1) PMID:28420712; IPI with Arf1 PMID:28420712; IEA; IBA
- RalGPS (Ral GEF with PH domain and SH3 binding motif): enables, IMP (has input Rala) PMID:34096503; IEA; ISS; IBA
- Pura (Puratrophin-1-like): enables, IEA; ISS
- vimar (visceral mesodermal armadillo-repeats): enables, IGI with Miro (has input Miro) PMID:27716788; TAS; IEA
- CG5937 (uncharacterized protein): enables, IEA; IBA
- ca (claret): enables, IPI with Rab32 PMID:15289618
- Lamtor3 (Late endosomal/lysosomal adaptor, MAPK and MTOR activator 3): contributes to, ISS
- trio (trio): enables, IDA (has input Mtl; has input Rac2; has input Rac1) PMID:10847683; IDA (has input Rac1; has input Rac2; has input Mtl) PMID:19176590; IEA; IBA
- eIF2Bdelta (eukaryotic translation initiation factor 2B subunit delta): enables, IEA
- sif (still life): enables, IEA; IBA; ISS PMID:20197404
- RhoGEF4: enables, IDA PMID:17011730; IDA (has input Rac1; part of cleavage furrow ingression) PMID:36917931; IEA; IBA
- spg (sponge): enables, IEA; IBA; ISS PMID:16254241
- Rab3-GEF: enables, ISS; IBA
- Crag (Calmodulin-binding protein related to a Rab3 GDP/GTP exchange protein): enables, IDA PMID:23226104; IBA; IEA
- ric8a (ric8a): enables, ISS; IBA
- eIF2Bepsilon (eukaryotic translation initiation factor 2B subunit epsilon): enables, IDA PMID:11060303; IEA; IBA
- CG3309 (uncharacterized protein): enables, IEA; IBA
- GEFmeso: enables, IPI with Cdc42 PMID:16581976; IMP (has input Rala) PMID:34096503; IEA; IBA
- mbc (myoblast city): enables, IGI with Rac1, Rac2, Ced-12 PMID:18163987; IGI with Rac1 PMID:21389053; IEA; IBA
- mEFTs (mitochondrial translation elongation factor Ts): enables, NAS PMID:27494710
- Ziz (Zizimin): enables, IEA; IBA; ISS PMID:16254241
- Rabex-5: enables, IDA PMID:20736485; IEA; IBA; ISM PMID:16330212
- pbl (pebble): enables, IDA (has input Rac1; has input Rac2; has input Rho1) PMID:19176590; IEA; IBA; ISS PMID:10485851
- RhoGEF64C: enables, IGI with Rho1 PMID:17021037; IEA
- Rich (RIC1 homolog): contributes to, IBA | enables, ISS; ISS PMID:21835342
- Ccz1 (Caffeine, calcium, zinc sensitivity 1): contributes to, IDA (occurs in Mon1-Ccz1 complex; has input Rab7) PMID:37463208; ISS; IBA
- PsGEF (Protostome-specific GEF): enables, IEA; ISM PMID:19422675
- Gapvd1 (GTPase activating protein and VPS9 domains 1): enables, IEA; ISS; IBA; ISM PMID:16330212
- Als2 (Amyotrophic lateral sclerosis 2): enables, IDA PMID:24702731; ISS; IBA; ISM PMID:16330212
- CG18659 (uncharacterized protein): enables, IEA; ISS
- Zir (Zizimin-related): enables, IGI with Cdc42, Rac2 PMID:22634526; IEA; IBA
- Rgl (Ral guanine nucleotide dissociation stimulator-like): enables, IGI with Rala PMID:12529414; IMP (has input Rala) PMID:34096503; IEA; IBA
- Tctp (Translationally controlled tumor protein): enables, IDA PMID:17301792; IDA PMID:18692051
- CG3862 (uncharacterized protein): enables, ISS; IBA
- Sbf (SET domain binding factor): enables, IPI with Rab21 PMID:22648168; IBA; ISS PMID:22648168
- Obsc (Obscurin): enables, IEA
- Trs31 (TRAPP subunit 31): contributes to, ISS
- RhoGEF2: enables, IMP PMID:17021037; TAS; IEA; IBA; 1 more
- PDZ-GEF: enables, TAS; IEA; ISS; IBA
- CG9098 (uncharacterized protein): enables, IEA; ISM
- Rcc1 (Regulator of chromosome condensation 1): enables, ISS PMID:15136144

Genes annotated directly: enables, IBA (6):
CG14408, mon2, Sec61beta, eEF1beta, eIF2Bgamma, eEF1delta

Genes annotated directly: enables, IEA; ISS; IBA (17):
- Cdep (Chondrocyte-derived ezrin-like domain containing protein)
- CG15611 (uncharacterized protein)
- CG30440 (uncharacterized protein)
- CG34393 (uncharacterized protein)
- CG42674 (uncharacterized protein)
- CG43102 (uncharacterized protein)
- CG43658 (uncharacterized protein)
- CG46491 (uncharacterized protein)
- CG4853 (uncharacterized protein)
- CG7369 (uncharacterized protein)
- Efa6
- Exn (Ephexin)
- pns (pinstripe)
- RhoGEF3
- RtGEF
- siz (schizo)
- step (steppke)

Genes annotated directly: contributes to, IBA (9):
brun, CG1116, eIF2Balpha, eIF2Bbeta, HPS1, HPS4, Lamtor1, Lamtor5, SIDL

Genes annotated directly: contributes to, ISS; IBA (4):
Bet3, Bet5, Lamtor4, Trs23

Complexes and other annotated entities (5):
- BLOC-3 complex: enables, NAS PMID:17156100
- MON1-CCZ1 guanyl-nucleotide exchange factor complex: enables, NAS PMID:32499409; IDA (has input Rab7) PMID:37463208
- Ragulator complex: enables, NAS PMID:20381137
- TRAPPII complex: enables, IDA PMID:29273580
- TRAPPIII complex: enables, IDA PMID:29273580

GO term: guanyl-nucleotide exchange factor activity
Stimulates the exchange of GDP to GTP on a signaling GTPase, changing its conformation to its active form. Guanine nucleotide exchange factors (GEFs) act by stimulating the release of guanosine diphosphate (GDP) to allow binding of guanosine triphosphate (GTP), which is more abundant in the cell under normal cellular physiological conditions.
Identifier: GO:0005085
Synonyms: GDP-dissociation stimulator activity; GDS; GEF; guanyl-nucleotide release factor activity; guanyl-nucleotide releasing factor; Rho guanine nucleotide exchange factor
Parent terms: is a GTPase regulator activity
